Organism: Homo sapiens
Source: DisGeNET, all sources
Class: Neoplastic Process

Score 0.3 or more (2):
- CDK4 (cyclin dependent kinase 4)
- CDKN2A (cyclin dependent kinase inhibitor 2A)

Score 0.1 to 0.3 (2):
CDKN2B-AS1, H3P10

Score below 0.1, mostly text-mined (46):
- POT1 (protection of telomeres 1)
- MC1R (melanocortin 1 receptor)
- BRAF (B-Raf proto-oncogene, serine/threonine kinase)
- CDKN2B (cyclin dependent kinase inhibitor 2B)
- HRAS (HRas proto-oncogene, GTPase)
- TERT (telomerase reverse transcriptase)
- LOC110806263
- CDK2 (cyclin dependent kinase 2)
- S100A4 (S100 calcium binding protein A4)
- SAI1 (suppression of anchorage independence 1)
- TP53 (tumor protein p53)
- ASIP (agouti signaling protein)
- BCL2 (BCL2 apoptosis regulator)
- CDK6 (cyclin dependent kinase 6)
- COL17A1 (collagen type XVII alpha 1 chain)
- EDNRB (endothelin receptor type B)
- HCL2
- IFN1@ (interferon, type 1, cluster)
- IFNA1 (interferon alpha 1)
- IFNA2 (interferon alpha 2)
- IFNA13 (interferon alpha 13)
- IFNA17 (interferon alpha 17)
- IGF2 (insulin like growth factor 2)
- MDM2 (MDM2 proto-oncogene)
- MGMT (O-6-methylguanine-DNA methyltransferase)
- MITF (melanocyte inducing transcription factor)
- NRAS (NRAS proto-oncogene, GTPase)
- OCA2 (OCA2 melanosomal transmembrane protein)
- RHCE (Rh blood group CcEe antigens)
- RPA2 (replication protein A2)
- S100A9 (S100 calcium binding protein A9)
- RASSF7 (Ras association domain family member 7)
- BAP1 (BRCA1 associated deubiquitinase 1)
- CDK2AP2 (cyclin dependent kinase 2 associated protein 2)
- SUB1 (SUB1 regulator of transcription)
- RPP14 (ribonuclease P/MRP subunit p14)
- CHD5 (chromodomain helicase DNA binding protein 5)
- LAMTOR2 (late endosomal/lysosomal adaptor, MAPK and MTOR activator 2)
- SF3B6 (splicing factor 3b subunit 6)
- TERF2IP (TERF2 interacting protein)
- ACD (ACD shelterin complex subunit and telomerase recruitment factor)
- PALB2 (partner and localizer of BRCA2)
- EBF3 (EBF transcription factor 3)
- H19 (H19 imprinted maternally expressed transcript)
- MIR34A (microRNA 34a)
- H3P8 (H3 histone pseudogene 8)

Disease: Hereditary Melanoma
UMLS: C1512419
